# Gata2 (GATA binding protein 2) (part 3 of 5)

Organism: Mus musculus
Source: TFLink, small- and large-scale evidence

Targets, continued:
Mgst3, Mia, Mia2, Mia3, Mib1, Mib2, Mical1, Mical2, Mical3, Micall1, Micall2, Micos10, Micos13, Micu1, Micu2, Mid1, Mid1ip1, Mid2, Mideas, Midn, Mief1, Mief2, Mien1, Mier1, Mier2,
Mier3, Mif, Mif4gd, Miga1, Miga2, Miip, Mill1, Mill2, Milr1, Mims1, Mims2, Mindy1, Mindy2, Mindy3, Mindy4, Mindy4b-ps, Minpp1, Mios, Miox, Mipep, Mipol1, Mis12, Mis18a, Mis18bp1, Misfa,
Misp, Misp3, Mitd1, Mitf, Mix23, Mixl1, Mki67, Mkks, Mkln1, Mknk1, Mknk2, Mkrn1, Mkrn2, Mkrn2os, Mkrn3, Mkx, Mlec, Mlf1, Mlf2, Mlh1, Mlh3, Mlip, Mlkl, Mllt1, Mllt10,
Mllt11, Mllt3, Mlph, Mlst8, Mlx, Mlxip, Mlxipl, Mlycd, Mmaa, Mmab, Mmachc, Mmadhc, Mmd, Mme, Mmgt1, Mmgt2, Mmp11, Mmp14, Mmp15, Mmp16, Mmp17, Mmp2, Mmp20, Mmp24, Mmp27,
Mmp3, Mmp9, Mmrn1, Mms19, Mms22l, Mmut, Mn1, Mnat1, Mnd1, Mndal, Mnmip1, Mns1, Mnt, Moap1, Mob1a, Mob1b, Mob2, Mob3a, Mob3b, Mob3c, Mob4, Mocos, Mocs1, Mocs2, Mocs3,
Mog, Mogat1, Mogat2, Mogs, Mok, Mon1a, Mon1b, Mon2, Morc1, Morc2a, Morc2b, Morc3, Morc4, Morf4l1, Morf4l2, Morn1, Morn2, Morn4, Morn5, Mosmo, Mospd1, Mospd2, Mospd3, Mov10, Mov10l1,
Mpc1, Mpc2, Mpdu1, Mpdz, Mpg, Mphosph10, Mphosph6, Mphosph8, Mphosph9, Mpi, Mpl, Mplkip, Mpnd, Mpo, Mpp1, Mpp2, Mpp3, Mpp4, Mpp7, Mppe1, Mpped1, Mpped2, Mprip, Mpst, Mpv17,
Mpv17l, Mpz, Mpzl1, Mpzl2, Mpzl3, Mr1, Mrap2, Mras, Mrc1, Mrc2, Mre11a, Mreg, Mrfap1, Mrgbp, Mrgpra4, Mrgpra6, Mrgpra9, Mrgpre, Mrgprf, Mrgprh, Mri1, Mrln, Mrm1, Mrm2, Mrm3,
Mrnip, Mro, Mroh1, Mroh2a, Mroh2b, Mroh3, Mroh4, Mroh7, Mroh8, Mrpl1, Mrpl10, Mrpl11, Mrpl12, Mrpl13, Mrpl14, Mrpl15, Mrpl16, Mrpl17, Mrpl18, Mrpl19, Mrpl2, Mrpl20, Mrpl21, Mrpl23, Mrpl24,
Mrpl27, Mrpl28, Mrpl3, Mrpl30, Mrpl32, Mrpl33, Mrpl34, Mrpl35, Mrpl36, Mrpl37, Mrpl38, Mrpl39, Mrpl41, Mrpl42, Mrpl43, Mrpl44, Mrpl45, Mrpl46, Mrpl47, Mrpl48, Mrpl49, Mrpl50, Mrpl51, Mrpl52, Mrpl53,
Mrpl54, Mrpl55, Mrpl57, Mrpl58, Mrpl9, Mrps10, Mrps11, Mrps12, Mrps14, Mrps15, Mrps16, Mrps17, Mrps18a, Mrps18c, Mrps2, Mrps21, Mrps22, Mrps24, Mrps25, Mrps26, Mrps27, Mrps28, Mrps30, Mrps31, Mrps33,
Mrps34, Mrps35, Mrps5, Mrps6, Mrps7, Mrps9, Mrrf, Mrs2, Mrtfa, Mrtfb, Mrto4, Ms4a1, Ms4a15, Ms4a19, Ms4a2, Ms4a4c, Ms4a4d, Ms4a5, Ms4a7, Ms4a8a, Msantd1, Msantd2, Msantd3, Msc, Msh2,
Msh3, Msh4, Msh5, Msh6, Msi2, Msl1, Msl2, Msl3, Msl3l2, Msmo1, Msn, Msrb1, Msrb2, Msrb3, Mst1, Mst1r, Msto1, Msx1, Msx3, Mt-Cyb, Mt1, Mt2, Mt3, Mta1, Mta2,
Mta3, Mtap, Mtarc2, Mtbp, Mtch1, Mtch2, Mtcl1, Mtcl2, Mtco1, Mtco2, Mtcp1, Mtdh, Mterf2, Mterf3, Mterf4, Mtf1, Mtf2, Mtfmt, Mtfp1, Mtfr1, Mtfr1l, Mtfr2, Mtg1, Mtg2, Mthfd1,
Mthfd1l, Mthfd2, Mthfd2l, Mthfr, Mthfs, Mthfsd, Mthfsl, Mtif2, Mtif3, Mtln, Mtm1, Mtmr1, Mtmr10, Mtmr11, Mtmr12, Mtmr14, Mtmr2, Mtmr3, Mtmr6, Mtmr7, Mtmr9, Mtnap1, Mtnd1, Mtnd2, Mtnd3,
Mtnd4, Mtnd4l, Mtnd5, Mtnd6, Mtnr1a, Mtnr1b, Mto1, Mtor, Mtpap, Mtpn, Mtr, Mtres1, Mtrex, Mtrf1l, Mtrr, Mtss1, Mtss2, Mttp, Mturn, Mtus1, Mtus2, Mtx1, Mtx2, Mtx3, Muc1,
Muc15, Muc19, Muc2, Muc20, Muc3a, Muc4, Muc5ac, Mucl2, Mug1, Mul1, Mup3, Mup5, Mus81, Mustn1, Mutyh, Mvb12a, Mvb12b, Mvd, Mvk, Mvp, Mx2, Mxd1, Mxd3, Mxd4, Mxi1,
Mxra7, Mxra8, Myadml2, Myb, Mybbp1a, Mybl2, Mybpc1, Mybphl, Myc, Mycbp, Mycbp2, Mycbpap, Mycl, Mycn, Myct1, Myd88, Mydgf, Myef2, Myg1, Myh1, Myh10, Myh11, Myh13, Myh14, Myh15,
Myh3, Myh7b, Myh8, Myh9, Myl10, Myl12a, Myl12b, Myl2, Myl3, Myl4, Myl6, Myl6b, Myl9, Mylip, Mylk, Mylk2, Mylk3, Mylk4, Mylpf, Mynn, Myo10, Myo15a, Myo15b, Myo18a, Myo18b,
Myo19, Myo1a, Myo1b, Myo1c, Myo1d, Myo1e, Myo1g, Myo1h, Myo3a, Myo3b, Myo5a, Myo5b, Myo5c, Myo6, Myo7a, Myo9a, Myo9b, Myocd, Myof, Myom2, Myom3, Myorg, Mypop, Myrf, Myrip,
Mysm1, Myt1, Myt1l, Myzap, Mzb1, Mzf1, Mzt1, Mzt2, N4bp1, N4bp2, N4bp2l1, N4bp2l2, N4bp3, Naa10, Naa12, Naa15, Naa16, Naa20, Naa25, Naa30, Naa35, Naa38, Naa40, Naa50, Naa60,
Naaa, Naalad2, Nab1, Nab2, Nabp1, Nabp2, Nacad, Nacc1, Nadk, Nadk2, Nadsyn1, Nae1, Naf1, Nagk, Naglu, Nagpa, Nags, Naif1, Nalcn, Nalf1, Nampt, Nanos2, Nanp, Nans, Nap1l1,
Nap1l3, Nap1l4, Nap1l5, Napa, Napb, Napepld, Napg, Napsa, Narf, Nars1, Nars2, Nasp, Nat10, Nat14, Nat8f1, Nat8f2, Nat8f4, Nat8l, Nat9, Natd1, Nav1, Nav2, Nav3, Naxd, Naxe,
Nbas, Nbdy, Nbea, Nbeal1, Nbeal2, Nbl1, Nbn, Nbr1, Ncald, Ncam1, Ncam2, Ncapd2, Ncapg, Ncapg2, Ncaph, Ncaph2, Ncbp1, Ncbp2, Ncbp2as2, Ncbp3, Nccrp1, Ncdn, Nceh1, Ncf1, Ncf2,
Ncf4, Nck1, Nck2, Nckap1, Nckap5, Nckap5l, Nckipsd, Ncln, Ncmap, Ncoa1, Ncoa2, Ncoa4, Ncoa5, Ncoa6, Ncoa7, Ncor2, Ncr1, Ncstn, Ndc1, Ndc80, Nde1, Ndel1, Ndfip1, Ndfip2, Ndnf,
Ndor1, Ndrg1, Ndrg2, Ndrg3, Ndrg4, Ndst2, Ndst3, Ndst4, Ndufa1, Ndufa10, Ndufa11, Ndufa12, Ndufa13, Ndufa2, Ndufa3, Ndufa5, Ndufa6, Ndufa7, Ndufa9, Ndufab1, Ndufaf1, Ndufaf2, Ndufaf3, Ndufaf4, Ndufaf5,
Ndufaf6, Ndufaf7, Ndufaf8, Ndufb10, Ndufb11, Ndufb2, Ndufb3, Ndufb4, Ndufb5, Ndufb6, Ndufb7, Ndufb8, Ndufb9, Ndufc1, Ndufc2, Ndufs1, Ndufs2, Ndufs3, Ndufs4, Ndufs5, Ndufs6, Ndufs7, Ndufs8, Ndufv1, Ndufv2,
Ndufv3, Neb, Nebl, Necab1, Necab2, Necab3, Necap1, Necap2, Nectin1, Nectin2, Nectin3, Nedd1, Nedd4, Nedd4l, Nedd8, Nedd9, Nefh, Negr1, Neil1, Neil3, Nek1, Nek10, Nek11, Nek2, Nek3,
Nek4, Nek5, Nek7, Nek8, Nek9, Nelfa, Nelfb, Nelfcd, Nelfe, Nell2, Nemf, Nemp1, Nemp2, Nenf, Nepn, Nes, Net1, Neto1, Neto2, Neu2, Neu3, Neurl1a, Neurl2, Neurl3, Neurl4,
Neurod2, Neurod6, Neurog3, Nexn, Nf1, Nf2, Nfam1, Nfasc, Nfat5, Nfatc2, Nfatc2ip, Nfatc3, Nfatc4, Nfe2l1, Nfe2l2, Nfia, Nfib, Nfic, Nfil3, Nfix, Nfkb1, Nfkb2, Nfkbia, Nfkbib, Nfkbid,
Nfkbiz, Nfrkb, Nfs1, Nfu1, Nfx1, Nfxl1, Nfya, Nfyb, Nfyc, Ngb, Ngdn, Ngef, Ngf, Ngly1, Ngrn, Nhej1, Nherf1, Nherf2, Nhlh2, Nhlrc1, Nhlrc2, Nhlrc3, Nhlrc4, Nhp2, Nhs,
Nhsl1, Nhsl2, Niban1, Niban2, Niban3, Nicn1, Nid1, Nid2, Nif3l1, Nifk, Nim1k, Nin, Ninj1, Ninj2, Ninl, Nip7, Nipa2, Nipal1, Nipal2, Nipal3, Nipbl, Nipsnap1, Nipsnap2, Nipsnap3a, Nipsnap3b,
Nisch, Nit1, Nit2, Nkain1, Nkain2, Nkain3, Nkain4, Nkap, Nkapd1, Nkapl, Nkd1, Nkd2, Nkiras1, Nkiras2, Nkpd1, Nkrf, Nktr, Nkx1-1, Nkx2-2, Nkx2-6, Nkx2-9, Nkx6-1, Nkx6-2, Nle1, Nlgn1,
Nlgn2, Nlgn3, Nlk, Nln, Nlrc3, Nlrc5, Nlrp14, Nlrp3, Nlrp4a, Nlrp4f, Nlrp6, Nlrx1, Nmb, Nmbr, Nmd3, Nme1, Nme2, Nme4, Nme5, Nme6, Nme7, Nme8, Nmi, Nmnat1, Nmnat2,
Nmnat3, Nmral1, Nmrk1, Nmt1, Nmt2, Nmu, Nmur2, Nnt, Noa1, Noazfp, Nob1, Nobox, Noc2l, Noc3l, Noc4l, Noct, Nod1, Nod2, Nol10, Nol11, Nol12, Nol3, Nol4, Nol4l, Nol6,
Nol7, Nol8, Nol9, Nolc1, Nom1, Nomo1, Nono, Nop10, Nop14, Nop16, Nop2, Nop53, Nop56, Nop58, Nop9, Nopchap1, Nos1, Nos1ap, Nos2, Nos3, Nosip, Nostrin, Notch1, Notch4, Notum,
Nova1, Nox4, Noxa1, Noxo1, Npas2, Npat, Npbwr1, Npc1, Npc2, Npcd, Npdc1, Npepl1, Npepps, Npff, Nphp1, Nphp3, Nphp4, Nphs1, Nphs2, Npl, Nploc4, Npm1, Npm2, Npm3, Npnt,
Nppa, Nppc, Npr1, Npr2, Nprl2, Nprl3, Npsr1, Nptn, Nptx1, Nptx2, Nptxr, Npy, Npy1r, Npy2r, Npy4r, Npy5r, Npy6r, Nqo1, Nqo2, Nr0b2, Nr1d1, Nr1d2, Nr1h2, Nr1h3, Nr1h5,
Nr1i2, Nr2c1, Nr2c2, Nr2c2ap, Nr2e3, Nr2f2, Nr2f6, Nr3c2, Nr4a1, Nr4a2, Nr4a3, Nr6a1, Nrarp, Nras, Nrbf2, Nrbp1, Nrcam, Nrdc, Nrde2, Nrep, Nrf1, Nrg1, Nrg2, Nrg4, Nrgn,
Nrip1, Nrip2, Nrip3, Nrl, Nrn1, Nrn1l, Nrp2, Nrros, Nrsn2, Nrtn, Nrxn1, Nrxn2, Nrxn3, Nsa2, Nsd2, Nsd3, Nsdhl, Nsf, Nsfl1c, Nsg1, Nsg2, Nsl1, Nsmaf, Nsmce1, Nsmce2,
Nsmce3, Nsmce4a, Nsmf, Nsrp1, Nsun2, Nsun3, Nsun4, Nsun5, Nsun6, Nt5c, Nt5c1a, Nt5c2, Nt5c3, Nt5c3b, Nt5dc1, Nt5dc2, Nt5dc3, Nt5el, Nt5m, Ntan1, Ntf5, Nthl1, Ntm, Ntmt1, Ntn1,
Ntn3, Ntn5, Ntng1, Ntng2, Ntpcr, Ntrk1, Ntrk2, Ntrk3, Ntsr1, Ntsr2, Nuak1, Nuak2, Nub1, Nubp1, Nubp2, Nubpl, Nucb1, Nucb2, Nucks1, Nucleolin, Nudc, Nudcd2, Nudcd3, Nudt1, Nudt12,
Nudt13, Nudt14, Nudt15, Nudt16, Nudt16l1, Nudt17, Nudt18, Nudt19, Nudt2, Nudt21, Nudt22, Nudt5, Nudt6, Nudt7, Nudt8, Nudt9, Nuf2, Nufip1, Nufip2, Nuggc, Numa1, Numb, Nup107, Nup133, Nup153,
Nup155, Nup160, Nup188, Nup205, Nup210, Nup214, Nup35, Nup37, Nup42, Nup43, Nup50, Nup54, Nup58, Nup85, Nup93, Nupr1, Nupr2, Nus1, Nusap1, Nutf2, Nvl, Nwd1, Nwd2, Nxf1, Nxnl2,
Nxpe2, Nxpe3, Nxpe4, Nxpe5, Nxph1, Nxph4, Nxt1, Nxt2, Nyap1, Nynrin, Oacyl, Oaf, Oard1, Oas1a, Oas1b, Oas1c, Oas1e, Oas1f, Oas2, Oas3, Oasl1, Oasl2, Oat, Oaz1, Oaz2,
Oaz3, Obi1, Obp1a, Obscn, Obsl1, Oc90, Oca2, Ocel1, Ociad1, Ociad2, Ocln, Ocrl, Ocstamp, Odad1, Odad3, Odad4, Odc1, Odf1, Odf2, Odf2l, Odr4, Ofd1, Oga, Ogdh, Ogdhl,
Ogfod1, Ogfod2, Ogfr, Ogfrl1, Ogg1, Ogn, Ogt, Oip5, Oit3, Ola1, Olah, Olfm1, Olfm2, Olfm3, Olfml2a, Olfml2b, Olfr301, Olig1, Olr1, Oma1, Omd, Onecut3, Opa1, Opa3, Opcml,
Ophn1, Oplah, Opn1sw, Opn3, Oprd1, Oprk1, Oprl1, Oprm1, Optc, Optn, Or10a3m, Or10a48, Or10aa1, Or10ab5, Or10ak13, Or10ak16, Or10al4, Or10d4c, Or10d5j, Or10g9, Or10g9b, Or10h28, Or10j2, Or10j3, Or10j7,
Or10k2, Or10q1b, Or11g26, Or11m3, Or12d12, Or13a22, Or13a25, Or13j1, Or13l2, Or13p10, Or13p4, Or14a256, Or14c45, Or14j10, Or1ad6, Or1e19, Or1e1c, Or1e32, Or1e33, Or1j11, Or1j12, Or1j19, Or1j21, Or1l8, Or1n1,
Or1o11, Or1p1c, Or1x6, Or2a5, Or2aj5, Or2at4, Or2b11, Or2bd2, Or2c1, Or2d4, Or2h1b, Or2i1, Or2j6, Or2n1b, Or2t29, Or2t43, Or2t46, Or2v2, Or2w1, Or2w6, Or2y1, Or2y11, Or2y1f, Or2y6, Or2z2,
Or3a1c, Or4a71, Or4b1, Or4c10, Or4c112, Or4c118, Or4c119, Or4c126, Or4c35, Or4d10, Or4d10b, Or4d2, Or4f14, Or4f52, Or4f56, Or4g7, Or4k2, Or4s2b, Or4x6, Or51a43, Or51ag1, Or51ah3, Or51f1d, Or51g1, Or51h1,
Or51h5, Or51h7, Or51v8, Or52b1, Or52d1, Or52e8b, Or52n2c, Or52n4, Or52n4b, Or52r1, Or52s1b, Or5ak23, Or5an11, Or5g23, Or5g29, Or5h19, Or5h22, Or5k14, Or5k1b, Or5m10, Or5m11, Or5m12, Or5m13b, Or5p54, Or5p62,
Or5p76, Or5t15, Or5v1, Or6b13, Or6b3, Or6b6, Or6c1, Or6c202, Or6c215, Or6c66, Or6c6c, Or6d14, Or6d15, Or6n1, Or6y1, Or6z3, Or7a39, Or7c70, Or7d11, Or7g33, Or7h8, Or8a1b, Or8b12b, Or8b12i, Or8b3b,
Or8b4, Or8b40, Or8b47, Or8b56, Or8c16, Or8c20, Or8g19, Or8g21, Or8g23, Or8g37, Or8g53, Or8h6, Or8k22, Or8k24, Or8s8, Or8u10, Or8u8, Or9g4, Or9k2b, Or9m1, Or9s13, Or9s14, Orai1, Orai2, Orai3,
Orc1, Orc2, Orc3, Orc4, Orc5, Orc6, Orm1, Orm3, Ormdl1, Ormdl2, Ormdl3, Os9, Osbp, Osbp2, Osbpl10, Osbpl11, Osbpl1a, Osbpl2, Osbpl3, Osbpl5, Osbpl6, Osbpl7, Osbpl8, Osbpl9, Oscar,
Oscp1, Oser1, Osgep, Osgepl1, Osgin1, Osgin2, Osm, Osmr, Osr1, Osr2, Ost4, Ostc, Ostf1, Ostm1, Otoa, Otof, Otop1, Otop3, Otos, Otp, Otub1, Otub2, Otud1, Otud3, Otud4,
Otud5, Otud6b, Otud7a, Otud7b, Otulin, Otulinl, Ovca2, Ovgp1, Ovol1, Ovol2, Oxa1l, Oxct1, Oxct2a, Oxld1, Oxnad1, Oxr1, Oxsm, Oxsr1, P2rx1, P2rx2, P2rx3, P2rx4, P2rx6, P2rx7, P2ry1,
P2ry10, P2ry12, P2ry13, P2ry14, P2ry2, P2ry6, P3h1, P3h2, P3h3, P3h4, P3r3urf, P4ha1, P4ha2, P4hb, P4htm, Pa2g4, Pabir1, Pabpc1, Pabpc1l, Pabpc2, Pabpc4, Pabpc4l, Pabpc5, Pabpn1, Pacc1,
Pacrg, Pacrgl, Pacs1, Pacs2, Pacsin2, Pacsin3, Padi2, Paf1, Pafah1b1, Pafah1b2, Pafah1b3, Pafah2, Pag1, Pagr1a, Pagr1b, Paics, Paip1, Paip2, Paip2b, Pak1ip1, Pak2, Pak3, Pak4, Pakap, Palb2,
Palld, Palm, Palm3, Palmd, Pals2, Pam, Pam16, Pamr1, Pan2, Pan3, Pank1, Pank2, Pank3, Pank4, Panx1, Panx2, Panx3, Paox, Papln, Papola, Papolg, Pappa2, Papss1, Papss2, Paqr3,
Paqr4, Paqr5, Paqr6, Paqr7, Paqr8, Paqr9, Pard3, Pard3b, Pard6a, Pard6b, Parg, Parl, Parm1, Parn, Parp10, Parp11, Parp12, Parp14, Parp2, Parp3, Parp4, Parp6, Parp8, Parp9, Parpbp,
Parva, Parvb, Pask, Pate12, Pate2, Patj, Patl1, Patl2, Patz1, Pawr, Pax3, Pax5, Pax6, Pax8, Pax9, Paxbp1, Paxip1, Paxx, Pbdc1, Pbk, Pbld1, Pbld2, Pbrm1, Pbx1, Pbx3,
Pbx4, Pbxip1, Pcbd1, Pcbd2, Pcbp1, Pcbp2, Pcbp3, Pcbp4, Pcca, Pccb, Pcdh1, Pcdh10, Pcdh12, Pcdh17, Pcdh18, Pcdh19, Pcdh7, Pcdh8, Pcdh9, Pcdha11, Pcdha4, Pcdha4b, Pcdha9, Pcdhac1, Pcdhb10,
Pcdhb11, Pcdhb15, Pcdhb20, Pcdhb3, Pcdhga1, Pcdhga11, Pcdhga3, Pcdhga6, Pcdhga7, Pcdhga9, Pcdhgb6, Pcdhgc3, Pcdhgc4, Pced1a, Pced1b, Pcf11, Pcgf1, Pcgf2, Pcgf3, Pcgf5, Pcgf6, Pcid2, Pcif1, Pck2, Pclo,
Pcm1, Pcmt1, Pcmtd1, Pcmtd2, Pcna, Pcnp, Pcnt, Pcnx1, Pcnx2, Pcnx3, Pcnx4, Pcolce, Pcolce2, Pcp4, Pcp4l1, Pcsk4, Pcsk5, Pcsk6, Pcsk7, Pctp, Pcx, Pcyox1, Pcyox1l, Pcyt1a, Pcyt1b,
Pcyt2, Pdap1, Pdcd1, Pdcd10, Pdcd11, Pdcd2, Pdcd2l, Pdcd4, Pdcd5, Pdcd6, Pdcd6ip, Pdcd7, Pdcl, Pdcl2, Pdcl3, Pde10a, Pde12, Pde1a, Pde1b, Pde1c, Pde3b, Pde4a, Pde4b, Pde4c, Pde4d,
Pde4dip, Pde5a, Pde6a, Pde6d, Pde7a, Pde7b, Pde8a, Pde8b, Pde9a, Pdf, Pdgfa, Pdgfc, Pdgfd, Pdgfra, Pdgfrb, Pdgfrl, Pdha1, Pdha2, Pdhb, Pdia2, Pdia3, Pdia4, Pdia6, Pdik1l, Pdk1,
Pdk2, Pdk3, Pdk4, Pdlim1, Pdlim2, Pdlim3, Pdlim4, Pdlim5, Pdlim7, Pdp1, Pdp2, Pdpk1, Pdpr, Pdrg1, Pds5a, Pds5b, Pdss1, Pdss2, Pdxdc1, Pdxk, Pdxp, Pdzd11, Pdzd2, Pdzd4, Pdzd7,
Pdzd8, Pdzd9, Pdzk1, Pdzk1ip1, Pdzph1, Pdzrn3, Pea15a, Peak1, Pear1, Pebp1, Pecam1, Pecr, Peds1, Peg10, Peg3, Peli1, Peli2, Peli3, Pelo, Pemt, Penk, Pepd, Pepf, Per1, Per2,
Per3, Perp, Pes1, Pet100, Pet117, Pex1, Pex10, Pex11a, Pex11b, Pex11g, Pex12, Pex13, Pex16, Pex19, Pex26, Pex3, Pex5, Pex5l, Pex6, Pex7, Pf4, Pfas, Pfdn1, Pfdn2, Pfdn4,
Pfdn5, Pfdn6, Pfkfb1, Pfkfb2, Pfkfb3, Pfkfb4, Pfkl, Pfkm, Pfkp, Pfn2, Pfn3, Pfn4, Pfpl, Pgam1, Pgam2, Pgam5, Pgap1, Pgap2, Pgap3, Pgap4, Pgbd1, Pgbd5, Pgf, Pgghg, Pggt1b,
Pgk1, Pgls, Pglyrp1, Pglyrp2, Pglyrp4, Pgm1, Pgm2, Pgm2l1, Pgm3, Pgm5, Pgp, Pgpep1, Pgpep1l, Pgr, Pgrmc1, Pgrmc2, Pgs1, Phactr1, Phactr2, Phactr4, Phax, Phb1, Phb2, Phc2, Phc3,
Pheta1, Pheta2, Phf1, Phf12, Phf13, Phf14, Phf19, Phf20, Phf20l1, Phf21a, Phf21b, Phf24, Phf3, Phf5a, Phf7, Phf8, Phgdh, Phip, Phka1, Phka2, Phkb, Phkg1, Phkg2, Phlda1, Phlda2,
Phlda3, Phldb1, Phldb2, Phldb3, Phlpp1, Phlpp2, Phospho1, Phospho2, Phox2b, Phpt1, Phrf1, Phtf2, Phxr2, Phxr4, Phyh, Phyhd1, Phyhip, Phykpl, Pi15, Pi16, Pi4k2a, Pi4ka, Pi4kb, Pianp, Pias1,
Pias2, Pias3, Pias4, Pibf1, Picalm, Pick1, Pid1, Pidd1, Pierce2, Piezo1, Piezo2, Pif1, Piga, Pigb, Pigc, Pigg, Pigh, Pigk, Pigl, Pigm, Pign, Pigo, Pigq, Pigr, Pigs,
Pigt, Pigu, Pigv, Pigw, Pigx, Pigyl, Pigz, Pih1d1, Pih1d2, Pik3ap1, Pik3c2a, Pik3c2g, Pik3c3, Pik3ca, Pik3cb, Pik3cd, Pik3cg, Pik3ip1, Pik3r1, Pik3r2, Pik3r3, Pik3r4, Pik3r5, Pik3r6, Pikfyve,
Pilra, Pilrb1, Pilrb2, Pim3, Pimreg, Pin1, Pin1rt1, Pin4, Pink1, Pinlyp, Pinx1, Pip4k2a, Pip4k2b, Pip4k2c, Pip4p1, Pip4p2, Pip5k1a, Pip5k1c, Pipox, Pir, Pisd, Pithd1, Pitpna, Pitpnb, Pitpnc1,
Pitpnm2, Pitpnm3, Pitrm1, Pitx1, Pitx2, Pitx3, Piwil4, Pja2, Pjvk, Pkd1, Pkd1l1, Pkd1l2, Pkd2, Pkd2l2, Pkdcc, Pkdrej, Pkhd1, Pkhd1l1, Pkia, Pkib, Pkig, Pklr, Pkm, Pkmyt1, Pkn1,
Pkn2, Pkn3, Pknox1, Pknox2, Pkp1, Pkp4, Pla2g10, Pla2g12a, Pla2g15, Pla2g2a, Pla2g2c, Pla2g2d, Pla2g2e, Pla2g4a, Pla2g4b, Pla2g4e, Pla2g4f, Pla2g6, Pla2g7, Pla2r1, Plaa, Plaat1, Plaat3, Plaat5, Plac1,
Plac8, Plag1, Plagl1, Plagl2, Plat, Plau, Plaur, Plb1, Plbd2, Plcb1, Plcb2, Plcb3, Plcb4, Plcd1, Plcd3, Plcd4, Plce1, Plcg1, Plcg2, Plch1, Plch2, Plcl1, Plcxd2, Plcz1, Pld1,
Pld2, Pld3, Pld6, Plec, Plek, Plek2, Plekha1, Plekha2, Plekha3, Plekha4, Plekha5, Plekha6, Plekha7, Plekha8, Plekhb1, Plekhb2, Plekhd1, Plekhf1, Plekhf2, Plekhg1, Plekhg2, Plekhg3, Plekhg4, Plekhg5, Plekhg6,
Plekhh1, Plekhh2, Plekhh3, Plekhj1, Plekhm1, Plekhm2, Plekhm3, Plekho2, Plekhs1, Plet1, Plg, Plgrkt, Plin2, Plin3, Plin5, Plk1, Plk2, Plk3, Plk4, Plk5, Plod2, Plod3, Plp2, Plpbp, Plpp1,
Plpp3, Plpp5, Plpp6, Plpp7, Plppr1, Plppr2, Plppr3, Plrg1, Pls1, Pls3, Plscr1, Plscr2, Plscr3, Pltp, Plvap, Plxdc2, Plxna2, Plxna3, Plxnb1, Plxnb2, Plxnc1, Plxnd1, Pm20d1, Pm20d2, Pmaip1,
Pmepa1, Pmf1, Pml, Pmm1, Pmm2, Pmp22, Pmpca, Pmpcb, Pms1, Pms2, Pmvk, Pnisr, Pnkd, Pnkp, Pnliprp1, Pnma1, Pnma2, Pnmt, Pnn, Pno1, Pnoc, Pnp, Pnpla2, Pnpla3, Pnpla6,
Pnpla7, Pnpla8, Pnpo, Pnpt1, Pnrc1, Pnrc2, Poc1a, Poc1b, Poc5, Podn, Podnl1, Podxl, Podxl2, Pof1b, Pofut1, Pofut2, Pofut4, Pogk, Poglut1, Poglut2, Pogz, Pola1, Pola2, Polb, Pold1,
Pold2, Pold3, Poldip2, Poldip3, Pole, Pole2, Pole3, Pole4, Polg, Polg2, Polh, Poli, Poll, Polm, Poln, Polq, Polr1a, Polr1b, Polr1c, Polr1d, Polr1e, Polr1f, Polr1g, Polr1h, Polr1has,
Polr2a, Polr2b, Polr2c, Polr2d, Polr2e, Polr2f, Polr2g, Polr2h, Polr2i, Polr2j, Polr2k, Polr2l, Polr2m, Polr3a, Polr3b, Polr3c, Polr3d, Polr3e, Polr3f, Polr3g, Polr3gl, Polr3h, Polr3k, Polrmt, Pom121,
Pom121l12, Pom121l2, Pomgnt1, Pomk, Pomp, Pomt1, Pomt2, Pon2, Pon3, Pop1, Pop4, Pop5, Pop7, Popdc2, Por, Porcn, Postn, Pot1a, Pou1f1, Pou2af1, Pou2af3, Pou2f1, Pou2f2, Pou4f1, Pou4f3,
Pou5f1, Pou6f1, Ppa1, Ppa2, Ppan, Ppara, Ppard, Ppargc1a, Ppargc1b, Ppat, Ppbp, Ppcdc, Ppcs, Ppdpf, Ppfia1, Ppfia2, Ppfia3, Ppfibp1, Ppfibp2, Pphln1, Ppia, Ppib, Ppic, Ppid, Ppie,
Ppif, Ppig, Ppih, Ppil1, Ppil2, Ppil3, Ppil4, Ppil6, Ppip5k1, Ppip5k2, Ppl, Ppm1a, Ppm1b, Ppm1d, Ppm1f, Ppm1g, Ppm1h, Ppm1j, Ppm1k, Ppm1l, Ppm1m, Ppme1, Ppox, Ppp1cb, Ppp1cc,
Ppp1r10, Ppp1r11, Ppp1r12a, Ppp1r12b, Ppp1r12c, Ppp1r13b, Ppp1r13l, Ppp1r14a, Ppp1r14b, Ppp1r14bl, Ppp1r15a, Ppp1r15b, Ppp1r16a, Ppp1r16b, Ppp1r18, Ppp1r1a, Ppp1r1c, Ppp1r2, Ppp1r21, Ppp1r27, Ppp1r35, Ppp1r36, Ppp1r37, Ppp1r3b, Ppp1r3c,
Ppp1r3d, Ppp1r3e, Ppp1r3f, Ppp1r3g, Ppp1r42, Ppp1r7, Ppp1r8, Ppp1r9a, Ppp1r9b, Ppp2ca, Ppp2cb, Ppp2r1a, Ppp2r1b, Ppp2r2a, Ppp2r2d, Ppp2r3a, Ppp2r3c, Ppp2r3d, Ppp2r5a, Ppp2r5b, Ppp2r5d, Ppp2r5e, Ppp3ca, Ppp3cb, Ppp3cc,
Ppp3r1, Ppp4c, Ppp4r1, Ppp4r2, Ppp4r3a, Ppp4r3b, Ppp4r4, Ppp5c, Ppp6c, Ppp6r1, Ppp6r3, Pprc1, Ppt1, Pptc7, Ppwd1, Pqbp1, Pradc1, Praf2, Prag1, Pram1, Prame62, Pramel1, Pramel55, Pramel57, Pramel6,
Prap1, Prb1a, Prc1, Prcd, Prcp, Prdm1, Prdm10, Prdm11, Prdm12, Prdm13, Prdm15, Prdm16, Prdm2, Prdm4, Prdm6, Prdm8, Prdm9, Prdx1, Prdx2, Prdx3, Prdx4, Prdx5, Prdx6, Preb, Prelid1,
Prelid2, Prelid3a, Prelid3b, Prep, Prepl, Prex1, Prex2, Prf1, Prg2, Prg4, Prickle1, Prickle2, Prickle3, Prickle4, Prim1, Prim2, Prima1, Primpol, Prkaa1, Prkaa2, Prkab1, Prkab2, Prkaca, Prkacb, Prkag1,
Prkag2, Prkag3, Prkar1a, Prkar1b, Prkar2a, Prkar2b, Prkca, Prkcb, Prkcd, Prkce, Prkch, Prkci, Prkcq, Prkcsh, Prkcz, Prkd1, Prkd2, Prkd3, Prkdc, Prkg1, Prkg2, Prkn, Prkra, Prkrip1, Prkx,
Prl3c1, Prl6a1, Prl7a2, Prlr, Prm2, Prmt2, Prmt3, Prmt5, Prmt6, Prmt7, Prmt9, Prn, Prnd, Prnp, Prob1, Proc, Procr, Prodh2, Prok1, Prok2, Prokr1, Prokr2, Prom1, Prop1, Prorp,
Prorsd1, Pros1, Proser1, Proser2, Proser3, Prox2, Proz, Prpf18, Prpf19, Prpf3, Prpf31, Prpf38a, Prpf38b, Prpf39, Prpf4, Prpf40a, Prpf40b, Prpf4b, Prpf6, Prpf8, Prph2, Prps1l3, Prpsap1, Prpsap2, Prr12,
Prr13, Prr14, Prr14l, Prr18, Prr19, Prr3, Prr33, Prr35, Prr5, Prr5l, Prr9, Prrc1, Prrc2b, Prrc2c, Prrg1, Prrg2, Prrg4, Prrt1b, Prrt2, Prrt3, Prrt4, Prrx1, Prrx2, Prss16, Prss1l,
Prss27, Prss28, Prss32, Prss33, Prss34, Prss36, Prss38, Prss39, Prss44, Prss45, Prss46, Prss50, Prss51, Prss55, Prss56, Prss59, Prtg, Prtn3, Prune1, Prune2, Prx, Prxl2a, Prxl2b, Prxl2c, Psap,
Psat1, Psd2, Psd3, Psd4, Psen1, Psen2, Psenen, Psg16, Psg18, Psg22, Psg27, Psip1, Pskh1, Psma1, Psma2, Psma3, Psma4, Psma6, Psma7, Psma8, Psmb1, Psmb10, Psmb2, Psmb3, Psmb4,
Psmb5, Psmb7, Psmb9, Psmc1, Psmc2, Psmc3, Psmc3ip, Psmc4, Psmc5, Psmc6, Psmd1, Psmd11, Psmd12, Psmd13, Psmd14, Psmd2, Psmd3, Psmd4, Psmd5, Psmd6, Psmd7, Psmd8, Psmd9, Psme1, Psme2,
Psme3, Psme3ip1, Psme4, Psmf1, Psmg2, Psmg3, Psmg4, Pspc1, Psph, Psrc1, Pstk, Pstpip1, Pstpip2, Ptar1, Ptbp1, Ptbp2, Ptbp3, Ptcd1, Ptcd2, Ptcd3, Ptch1, Ptch2, Ptcra, Ptdss2, Pten,
Pter, Ptgdr, Ptgds, Ptger1, Ptger2, Ptger4, Ptges, Ptges2, Ptges3, Ptges3l, Ptgfr, Ptgir, Ptgis, Ptgr1, Ptgr2, Ptgr3, Ptgs1, Ptgs2, Pth1r, Pth2r, Ptk2, Ptk2b, Ptk7, Ptma, Ptms,
Ptn, Ptov1, Ptp4a1, Ptp4a3, Ptpa, Ptpdc1, Ptpn1, Ptpn11, Ptpn12, Ptpn13, Ptpn14, Ptpn18, Ptpn2, Ptpn20, Ptpn21, Ptpn22, Ptpn23, Ptpn3, Ptpn4, Ptpn5, Ptpn6, Ptpn7, Ptpn9, Ptpra, Ptprc,
Ptprd, Ptpre, Ptprf, Ptprg, Ptprj, Ptprk, Ptprq, Ptprr, Ptprs, Ptpru, Ptprz1, Ptrh1, Ptrh2, Ptrhd1, Pts, Pttg1, Pttg1ip, Pttg1ip2, Pudp, Puf60, Pum2, Pum3, Pura, Purb, Purg,
Pus1, Pus10, Pus3, Pus7, Pus7l, Pusl1, Pvr, Pwp1, Pwp2, Pwwp2a, Pwwp2b, Pxdc1, Pxdn, Pxk, Pxmp2, Pxmp4, Pxn, Pxylp1, Pycard, Pycr1, Pycr2, Pycr3, Pygb, Pygl, Pygm,
Pygo1, Pygo2, Pym1, Pyroxd1, Pyroxd2, Pyurf, Pyy, Pzp2, Qars1, Qdpr, Qki, Qpctl, Qrfp, Qrfprl, Qrich1, Qrsl1, Qser1, Qsox1, Qsox2, Qtgal, Qtman, Qtrt1, Qtrt2, R3hcc1, R3hcc1l,
R3hdm1, R3hdm2, R3hdm4, Rab10, Rab11a, Rab11fip1, Rab11fip2, Rab11fip3, Rab11fip4, Rab11fip5, Rab12, Rab13, Rab14, Rab15, Rab18, Rab19, Rab1a, Rab1b, Rab20, Rab21, Rab22a, Rab23, Rab24, Rab25, Rab26,
Rab27a, Rab27b, Rab29, Rab2a, Rab2b, Rab30, Rab31, Rab32, Rab34, Rab35, Rab36, Rab37, Rab38, Rab39a, Rab3a, Rab3b, Rab3c, Rab3d, Rab3gap1, Rab3gap2, Rab3il1, Rab3ip, Rab40b, Rab40c, Rab43,
Rab4a, Rab4b, Rab5a, Rab5b, Rab5c, Rab5if, Rab6a, Rab7, Rab7b, Rab8a, Rab8b, Rab9, Rabac1, Rabep2, Rabepk, Rabgap1, Rabgap1l, Rabgef1, Rabggta, Rabggtb, Rabif, Rabl2, Rabl3, Rabl6, Rac1,
Rac2, Rac3, Racgap1, Rack1, Rad1, Rad17, Rad18, Rad21, Rad23a, Rad23b, Rad50, Rad51, Rad51ap1, Rad51ap2, Rad51b, Rad51d, Rad52, Rad54b, Rad54l, Rad54l2, Rad9a, Rad9b, Radil, Rae1, Raet1e,
Raf1, Rag1, Rag2, Rai1, Rai14, Rala, Ralb, Ralbp1, Ralgapa1, Ralgapa2, Ralgapb, Ralgds, Ralgps1, Ralgps2, Raly, Ramac, Ramp1, Ramp2, Ran, Ranbp10, Ranbp17, Ranbp2, Ranbp3, Ranbp3l, Ranbp6,
Ranbp9, Rangap1, Rangrf, Rap1a, Rap1b, Rap1gap, Rap1gap2, Rap1gds1, Rap2a, Rap2c, Rapgef1, Rapgef2, Rapgef3, Rapgef4, Rapgef6, Rapgefl1, Raph1, Rara, Rarb, Rarg, Rarres2, Rars1, Rars2, Rasa1, Rasa2,
Rasa3, Rasa4, Rasal1, Rasal2, Rasal3, Rasd1, Rasd2, Rasgef1a, Rasgef1b, Rasgef1c, Rasgrf1, Rasgrf2, Rasgrp1, Rasgrp2, Rasgrp3, Rasgrp4, Rasl10b, Rasl11b, Rasl12, Rasl2-9, Rassf1, Rassf2, Rassf3, Rassf4, Rassf5,
Rassf6, Rassf7, Rassf9, Raver1, Raver2, Rb1, Rb1cc1, Rbak, Rbbp4, Rbbp5, Rbbp6, Rbbp7, Rbbp8, Rbbp8nl, Rbbp9, Rbck1, Rbfa, Rbfox2, Rbfox3, Rbis, Rbks, Rbl1, Rbl2, Rbm10, Rbm12,
Rbm12b1, Rbm12b2, Rbm14, Rbm15, Rbm15b, Rbm17, Rbm18, Rbm19, Rbm20, Rbm22, Rbm24, Rbm25, Rbm26, Rbm27, Rbm3, Rbm33, Rbm34, Rbm38, Rbm39, Rbm4, Rbm41, Rbm42, Rbm43, Rbm44, Rbm45,
Rbm46, Rbm47, Rbm48, Rbm4b, Rbm5, Rbm6, Rbm7, Rbm8a, Rbms1, Rbms2, Rbms3, Rbmx, Rbmx2, Rbmxl1, Rbmxl2, Rbp2, Rbp4, Rbpj, Rbpjl, Rbpms, Rbpms2, Rbsn, Rbx1, Rc3h1, Rc3h2,
Rcan1, Rcan2, Rcan3, Rcbtb1, Rcbtb2, Rcc1, Rcc1l, Rcc2, Rccd1, Rce1, Rchy1, Rcl1, Rcn1, Rcn2, Rcn3, Rcor1, Rcor2, Rcsd1, Rcvrn, Rd3, Rdh1, Rdh10, Rdh11, Rdh12, Rdh13,
Rdh14, Rdh16f1, Rdh5, Rdm1, Rdx, Rec114, Recql, Recql4, Recql5, Reep2, Reep3, Reep6, Reg1, Reg4, Rela, Relb, Relch, Rell1, Rell2, Reln, Relt, Rem1, Renbp, Repin1, Reps1,
Reps2, Rer1, Rere, Rerg, Rergl, Resf1, Rest, Retnlg, Retreg1, Retreg2, Retreg3, Retsat, Rev1, Rev3l, Rex1bd, Rexo1, Rexo2, Rexo4, Rexo5, Rfc1, Rfc2, Rfc3, Rfc4, Rfc5, Rfesd,
Rffl, Rfk, Rflna, Rflnb, Rft1, Rftn2, Rfwd3, Rfx1, Rfx2, Rfx3, Rfx4, Rfx5, Rfx7, Rfxap, Rgcc, Rgl1, Rgma, Rgmb, Rgn, Rgp1, Rgr, Rgs1, Rgs10, Rgs12, Rgs13,
Rgs14, Rgs16, Rgs18, Rgs19, Rgs2, Rgs20, Rgs22, Rgs3, Rgs5, Rgs6, Rgs7, Rgs7bp, Rgs8, Rgs9, Rgs9bp, Rgsl1, Rhag, Rhbdd1, Rhbdd2, Rhbdd3, Rhbdf2, Rhbdl2, Rhbdl3, Rhbg, Rhcg,
Rhd, Rheb, Rhebl1, Rhno1, Rhoa, Rhob, Rhobtb1, Rhobtb2, Rhobtb3, Rhoc, Rhod, Rhof, Rhog, Rhoh, Rhoj, Rhoq, Rhot1, Rhot2, Rhou, Rhpn1, Rhpn2, Ribc1, Ric1, Ric8a, Ric8b,
Rictor, Rida, Rif1, Rigi, Riiad1, Rilp, Rilpl1, Rilpl2, Rimbp2, Rimkla, Rimklb, Rin1, Rin2, Rin3, Rint1, Riok1, Riok2, Riok3, Riox1, Riox2, Ripk1, Ripk2, Ripk4, Ripor1, Ripor2,
Ripor3, Ripply2, Rit1, Rita1, Rlbp1, Rlf, Rlim, Rln1, Rln3, Rmc1, Rmdn1, Rmdn2, Rmdn3, Rmi1, Rmi2, Rmnd1, Rmnd5a, Rmnd5b, Rmp64, Rnase10, Rnase11, Rnase12, Rnase4, Rnase6, Rnaseh1,
Rnaseh2a, Rnaseh2b, Rnaseh2c, Rnasel, Rnaset2a, Rnaset2b, Rnd1, Rnd2, Rnd3, Rnf10, Rnf103, Rnf11, Rnf111, Rnf112, Rnf113a1, Rnf113a2, Rnf114, Rnf115, Rnf121, Rnf122, Rnf123, Rnf126, Rnf128, Rnf13, Rnf130,
Rnf135, Rnf138, Rnf139, Rnf14, Rnf141, Rnf144a, Rnf144b, Rnf145, Rnf146, Rnf149, Rnf150, Rnf151, Rnf152, Rnf157, Rnf166, Rnf168, Rnf169, Rnf17, Rnf170, Rnf182, Rnf183, Rnf185, Rnf186, Rnf19a, Rnf19b,
Rnf2, Rnf20, Rnf207, Rnf212, Rnf213, Rnf214, Rnf215, Rnf216, Rnf217, Rnf220, Rnf222, Rnf224, Rnf225, Rnf227, Rnf24, Rnf25, Rnf26, Rnf31, Rnf32, Rnf34, Rnf38, Rnf4, Rnf40, Rnf41, Rnf44,
Rnf6, Rnf7, Rnf8, Rnft1, Rnft2, Rngtt, Rnh1, Rnmt, Rnpc3, Rnpep, Rnpepl1, Rnps1, Ro60, Robo2, Robo3, Rock1, Rock2, Rogdi, Rom1, Romo1, Ropn1, Ropn1l, Ror1, Ror2, Rora,
Rorb, Rorc, Ros1, Rp1, Rpa1, Rpa3, Rpap1, Rpap2, Rpap3, Rpf1, Rpf2, Rpgr, Rpgrip1, Rpgrip1l, Rph3a, Rph3al, Rpia, Rpl10, Rpl11, Rpl12, Rpl13, Rpl13a, Rpl14, Rpl15, Rpl17,
Rpl18, Rpl18a, Rpl19, Rpl21, Rpl22, Rpl22l1, Rpl23, Rpl23a, Rpl24, Rpl26, Rpl27, Rpl27a, Rpl28, Rpl29, Rpl3, Rpl30, Rpl31, Rpl32, Rpl34, Rpl35, Rpl35a, Rpl36, Rpl36a, Rpl37, Rpl37a,
Rpl38, Rpl39, Rpl39l, Rpl4, Rpl41, Rpl5, Rpl6, Rpl7, Rpl7a, Rpl7l1, Rpl8, Rpl9, Rplp0, Rplp1, Rplp2, Rpn1, Rpn2, Rpp14, Rpp21, Rpp25l, Rpp30, Rpp38, Rprd1a, Rprd1b, Rprd2,
Rprm, Rps11, Rps12, Rps13, Rps14, Rps15, Rps15a, Rps16, Rps17, Rps19, Rps19bp1, Rps2, Rps20, Rps21, Rps23, Rps23rg1, Rps24, Rps25, Rps26, Rps27, Rps27a, Rps27l, Rps29, Rps3, Rps3a1,
Rps4x, Rps5, Rps6, Rps6ka1, Rps6ka2, Rps6ka3, Rps6ka4, Rps6ka5, Rps6ka6, Rps6kb1, Rps6kc1, Rps7, Rps8, Rps9, Rpsa, Rptor, Rpusd1, Rpusd2, Rpusd3, Rpusd4, Rrad, Rraga, Rragb, Rragc, Rragd,
Rras, Rras2, Rrbp1, Rreb1, Rrh, Rrm1, Rrm2, Rrm2b, Rrn3, Rrp1, Rrp12, Rrp15, Rrp1b, Rrp36, Rrp7a, Rrp8, Rrp9, Rrs1, Rsad1, Rsad2, Rsbn1l, Rsf1, Rsl1, Rsl1d1, Rsl24d1,
Rsph1, Rsph10b, Rsph14, Rsph3a, Rsph9, Rspo1, Rspry1, Rsrc1, Rsrc2, Rsrp1, Rsu1, Rtbdn, Rtca, Rtcb, Rtel1, Rtf1, Rtf2, Rtkn2, Rtl3, Rtl5, Rtl6, Rtl8b, Rtl8c, Rtl9, Rtn2,
Rtn3, Rtn4, Rtn4ip1, Rtn4rl1, Rtp2, Rtp3, Rtp4, Rtraf, Rttn, Rubcn, Rubcnl, Rufy1, Rufy2, Rufy3, Rufy4, Rundc1, Rundc3a, Runx1t1, Runx2, Runx3, Rusc1, Rusc2, Rusf1, Ruvbl1, Ruvbl2,
Rwdd1, Rwdd2a, Rwdd3, Rwdd4a, Rxfp1, Rxfp3, Rxra, Rxylt1, Ryk, Ryr2, Ryr3, S100a1, S100a10, S100a11, S100a16, S100a2, S100a3, S100a4, S100a5, S100a6, S100a7l2, S100a8, S100a9, S100pbp, S100z,
S1pr1, S1pr2, S1pr3, S1pr4, Saal1, Sac3d1, Sack1c, Sack1d, Sack1e, Sack1g, Sack1h, Sacm1l, Sacs, Sae1, Safb, Safb2, Sag, Sall2, Sall3, Sall4, Samd1, Samd10, Samd11, Samd12, Samd13,
Samd14, Samd15, Samd4, Samd5, Samd7, Samd8, Samd9l, Samhd1, Samm50, Samsn1, Samtor, Sanbr, Sap30, Sap30bp, Sap30l, Sapcd2, Sar1a, Sar1b, Saraf, Sardh, Sarm1, Sarnp, Sars1, Sars2, Sart1,
Sart3, Sash1, Sash3, Sass6, Sat1, Sat2, Satb1, Satb2, Satl1, Sav1, Saxo2, Saxo5, Saxo6, Saysd1, Sbds, Sbf1, Sbf2, Sbk2, Sbno1, Sbno2, Sbpl, Sc5d, Scaf1, Scaf11, Scaf4,
Scaf8, Scai, Scamp1, Scamp2, Scamp3, Scamp4, Scamp5, Scand1, Scap, Scara5, Scarb1, Scarb2, Scart1, Sccpdh, Scd1, Scd2, Scd3, Scd4, Scel, Scfd1, Scfd2, Scg2, Scg3, Scg5, Scgb1a1,
Scgb1b24, Scgb1b27, Scgb1c1, Scgb2b2, Scgb2b24, Scgb2b26, Scgb2b27, Scgb2b3, Scgn, Schip1, Scin, Sclt1, Scly, Scmh1, Scml2, Scml4, Scn11a, Scn1a, Scn2a, Scn3a, Scn3b, Scn4a, Scn4b, Scn7a, Scn8a,
Scn9a, Scnm1, Scnn1a, Scnn1g, Sco1, Sco2, Scoc, Scp2, Scpep1, Scpppq1, Scrg1, Scrib, Scrn2, Scrn3, Scrt1, Scrt2, Scube1, Scube2, Scx, Scyl1, Scyl2, Scyl3, Sdad1, Sdc1, Sdc2,
Sdc4, Sdcbp, Sdcbp2, Sdccag8, Sde2, Sdf2, Sdf4, Sdha, Sdhaf3, Sdhaf4, Sdhc, Sdhd, Sdk1, Sdk2, Sdr39u1, Sdr42e1, Sebox, Sec11a, Sec11c, Sec13, Sec14l1, Sec14l2, Sec14l5, Sec16a, Sec16b,
Sec22a, Sec22b, Sec22c, Sec23a, Sec23b, Sec23ip, Sec24a, Sec24b, Sec24c, Sec24d, Sec31a, Sec31b, Sec61a1, Sec61a2, Sec61b, Sec61bl, Sec61g, Sec62, Sec63, Secisbp2, Secisbp2l, Seh1l, Sel1l, Sel1l3, Sele,
Selenbp1, Selenbp2, Selenof, Selenoh, Selenoi, Selenok, Selenom, Selenon, Selenoo, Selenop, Selenos, Selenot, Selenov, Selenow, Sell, Selp, Selplg, Sem1, Sema3a, Sema3b, Sema3c, Sema3d, Sema3f, Sema3g, Sema4a
